Gene list: Noonan syndrome BRAF
Species: Homo sapiens
Database: Enrichr library Rare Diseases AutoRIF Gene Lists
Set type: genes associated with a disease
Resource: https://amp.pharm.mssm.edu/geneshot/

Genes (33):
- A2ML1 (alpha-2-macroglobulin like 1)
- ARAF (A-Raf proto-oncogene, serine/threonine kinase)
- BAD (BCL2 associated agonist of cell death)
- BRAF (B-Raf proto-oncogene, serine/threonine kinase)
- CBL (Cbl proto-oncogene)
- CR2 (complement C3d receptor 2)
- FGFR1 (fibroblast growth factor receptor 1)
- GRB2 (growth factor receptor bound protein 2)
- HP (haptoglobin)
- HRAS (HRas proto-oncogene, GTPase)
- IGF1 (insulin like growth factor 1)
- IGFBP3 (insulin like growth factor binding protein 3)
- KIAA1549 (KIAA1549)
- KRAS (KRas proto-oncogene, GTPase)
- MAP2K1 (mitogen-activated protein kinase kinase 1)
- MAP2K2 (mitogen-activated protein kinase kinase 2)
- MAPK3 (mitogen-activated protein kinase 3)
- MRAS (muscle RAS oncogene homolog)
- MSC (musculin)
- NF1 (neurofibromin 1)
- NRAS (NRAS proto-oncogene, GTPase)
- PPP1CB (protein phosphatase 1 catalytic subunit beta)
- PTPN1 (protein tyrosine phosphatase non-receptor type 1)
- PTPN11 (protein tyrosine phosphatase non-receptor type 11)
- PTPN2 (protein tyrosine phosphatase non-receptor type 2)
- PUF60 (poly(U) binding splicing factor 60)
- RAF1 (Raf-1 proto-oncogene, serine/threonine kinase)
- RIT1 (Ras like without CAAX 1)
- SACS (sacsin molecular chaperone)
- SHOC2 (SHOC2 leucine rich repeat scaffold protein)
- SOS1 (SOS Ras/Rac guanine nucleotide exchange factor 1)
- SPRED1 (sprouty related EVH1 domain containing 1)
- SPRY1 (sprouty RTK signaling antagonist 1)
